Organism: Homo sapiens
Source: Human Phenotype Ontology gene annotations

Genes with this phenotype in their diseases (90):
- PTPN6 (protein tyrosine phosphatase non-receptor type 6): Sweet syndrome (ORPHA:3243, frequent)
- PRSS2 (serine protease 2): Autosomal dominant hereditary chronic pancreatitis (ORPHA:676, very frequent)
- PSMB9 (proteasome 20S subunit beta 9): proteasome-associated autoinflammatory syndrome 6 (OMIM:620796, 3/3)
- OTULIN (OTU deubiquitinase with linear linkage specificity): autoinflammation, panniculitis, and dermatosis syndrome, autosomal recessive (OMIM:617099, 3/3); autoinflammation, panniculitis, and dermatosis syndrome, autosomal dominant (OMIM:621030, 1/1)
- HLA-DPB1 (major histocompatibility complex, class II, DP beta 1): Granulomatosis with polyangiitis (ORPHA:900, frequent)
- STAT4 (signal transducer and activator of transcription 4): disabling pansclerotic morphea of childhood (OMIM:620443, 3/4); Behçet disease (ORPHA:117, frequent)
- PTPN22 (protein tyrosine phosphatase non-receptor type 22): Giant cell arteritis (ORPHA:397, very frequent); Granulomatosis with polyangiitis (ORPHA:900, frequent)
- TBK1 (TANK binding kinase 1): Herpes simplex virus encephalitis (ORPHA:1930, occasional)
- CTRC (chymotrypsin C): Autosomal dominant hereditary chronic pancreatitis (ORPHA:676, very frequent)
- ERAP1 (endoplasmic reticulum aminopeptidase 1): Behçet disease (ORPHA:117, frequent)
- AP1S3 (adaptor related protein complex 1 subunit sigma 3): Generalized pustular psoriasis (ORPHA:247353, frequent)
- UBAC2 (UBA domain containing 2): Behçet disease (ORPHA:117, frequent)
- NAXD (NAD(P)HX dehydratase): NAD(P)HX dehydratase deficiency (ORPHA:555402, frequent)
- RFC4 (replication factor C subunit 4): Morimoto-Ryu-Malicdan neuromuscular syndrome (OMIM:621010, 1/1)
- HLA-B (major histocompatibility complex, class I, B): Giant cell arteritis (ORPHA:397, very frequent); Reactive arthritis (ORPHA:29207, occasional); Takayasu arteritis (ORPHA:3287, occasional); 1 more
- PSTPIP1 (proline-serine-threonine phosphatase interacting protein 1): pyogenic arthritis-pyoderma gangrenosum-acne syndrome (OMIM:604416, 1/1)
- DCLRE1C (DNA cross-link repair 1C): Omenn syndrome (OMIM:603554, 2/2)
- IL6 (interleukin 6): Systemic-onset juvenile idiopathic arthritis (ORPHA:85414, very frequent)
- CASR (calcium sensing receptor): Autosomal dominant hereditary chronic pancreatitis (ORPHA:676, very frequent)
- CPA1 (carboxypeptidase A1): Autosomal dominant hereditary chronic pancreatitis (ORPHA:676, very frequent)
- CIITA (class II major histocompatibility complex transactivator): rheumatoid arthritis (OMIM:180300)
- NFKBIL1 (NFKB inhibitor like 1): rheumatoid arthritis (OMIM:180300)
- CCR1 (C-C motif chemokine receptor 1): Behçet disease (ORPHA:117, frequent)
- IL10 (interleukin 10): rheumatoid arthritis (OMIM:180300); Behçet disease (ORPHA:117, frequent)
- PRSS1 (serine protease 1): Autosomal dominant hereditary chronic pancreatitis (ORPHA:676, very frequent)
- NLRP3 (NLR family pyrin domain containing 3): CINCA syndrome (ORPHA:1451, very frequent); Muckle-Wells syndrome (OMIM:191900, 3/3); CINCA syndrome (OMIM:607115, 3/3); 1 more
- C2orf69 (chromosome 2 open reading frame 69): combined oxidative phosphorylation deficiency 53 (OMIM:619423, 5/8)
- HLA-DPA1 (major histocompatibility complex, class II, DP alpha 1): Granulomatosis with polyangiitis (ORPHA:900, frequent)
- NLRC4 (NLR family CARD domain containing 4): periodic fever-infantile enterocolitis-autoinflammatory syndrome (OMIM:616050, 4/4)
- NLRP12 (NLR family pyrin domain containing 12): familial cold autoinflammatory syndrome 2 (OMIM:611762, 16/16)
- ADA2 (adenosine deaminase 2): deficiency of adenosine deaminase 2 (OMIM:615688, 1/1)
- IL12A (interleukin 12A): Behçet disease (ORPHA:117, frequent)
- TRPV6 (transient receptor potential cation channel subfamily V member 6): Autosomal dominant hereditary chronic pancreatitis (ORPHA:676, very frequent)
- STING1 (stimulator of interferon response cGAMP interactor 1): STING-associated vasculopathy with onset in infancy (OMIM:615934, 9/9)
- IL6ST (interleukin 6 cytokine family signal transducer): immunodeficiency 94 with autoinflammation and dysmorphic facies (OMIM:619750, 1/1)
- PRKCD (protein kinase C delta): autoimmune lymphoproliferative syndrome, type III caused by mutation in PRKCD (OMIM:615559, 1/1)
- P4HA2 (prolyl 4-hydroxylase subunit alpha 2): Giant cell arteritis (ORPHA:397, very frequent)
- CD244 (CD244 molecule): rheumatoid arthritis (OMIM:180300)
- ITGB2 (integrin subunit beta 2): leukocyte adhesion deficiency 1 (OMIM:116920, 1/1)
- HLA-DRB1 (major histocompatibility complex, class II, DR beta 1): Giant cell arteritis (ORPHA:397, very frequent); Systemic-onset juvenile idiopathic arthritis (ORPHA:85414, very frequent)
- IL36RN (interleukin 36 receptor antagonist): psoriasis 14, pustular (OMIM:614204, 30/30); Generalized pustular psoriasis (ORPHA:247353, frequent)
- AK2 (adenylate kinase 2): reticular dysgenesis (OMIM:267500, 1/1)
- TLR3 (toll like receptor 3): Herpes simplex virus encephalitis (ORPHA:1930, occasional)
- C1QB (complement C1q B chain): C1q Deficiency 2 (OMIM:620321, 1/1)
- SYK (spleen associated tyrosine kinase): immunodeficiency 82 with systemic inflammation (OMIM:619381, 3/6)
- ARPC1B (actin related protein 2/3 complex subunit 1B): platelet abnormalities with eosinophilia and immune-mediated inflammatory disease (OMIM:617718, 1/3)
- POMP (proteasome maturation protein): proteasome-associated autoinflammatory syndrome 2 (OMIM:618048, 1/1)
- ARPC5 (actin related protein 2/3 complex subunit 5): immunodeficiency 113 with autoimmunity and autoinflammation (OMIM:620565, 2/2)
- PRTN3 (proteinase 3): Granulomatosis with polyangiitis (ORPHA:900, frequent)
- RAG2 (recombination activating 2): Omenn syndrome (OMIM:603554, 2/2)
- XIAP (X-linked inhibitor of apoptosis): X-linked lymphoproliferative disease due to SH2D1A deficiency (OMIM:308240, 1/1)
- C4A (complement C4A (Chido/Rodgers blood group)): Behçet disease (ORPHA:117, frequent)
- MLX (MAX dimerization protein MLX): Takayasu arteritis (ORPHA:3287, occasional)
- COPA (coat protein complex I subunit alpha): autoimmune interstitial lung disease-arthritis syndrome (OMIM:616414)
- TRAF3 (TNF receptor associated factor 3): Herpes simplex virus encephalitis (ORPHA:1930, occasional)
- LYN (LYN proto-oncogene, Src family tyrosine kinase): autoinflammatory disease, systemic, with vasculitis (OMIM:620376, 4/4)
- NLRP1 (NLR family pyrin domain containing 1): autoinflammation with arthritis and dyskeratosis (OMIM:617388, 3/3)
- HMOX1 (heme oxygenase 1): heme oxygenase 1 deficiency (OMIM:614034, 1/1); Heme oxygenase-1 deficiency (ORPHA:562509, frequent)
- RAG1 (recombination activating 1): Omenn syndrome (OMIM:603554, 2/2)
- IFNGR1 (interferon gamma receptor 1): Behçet disease (ORPHA:117, frequent)
- PSMB8 (proteasome 20S subunit beta 8): proteasome-associated autoinflammatory syndrome 1 (OMIM:256040, 12/12)
- UBA1 (ubiquitin like modifier activating enzyme 1): VEXAS syndrome (OMIM:301054)
- CARD10 (caspase recruitment domain family member 10): immunodeficiency 89 and autoimmunity (OMIM:619632, 1/2)
- LMNA (lamin A/C): familial partial lipodystrophy, Dunnigan type (OMIM:151660, 4/6)
- TNFRSF1A (TNF receptor superfamily member 1A): Tumor necrosis factor receptor 1 associated periodic syndrome (ORPHA:32960, very frequent)
- ELF4 (E74 like ETS transcription factor 4): autoinflammatory syndrome, familial, X-linked, Behcet-like 2 (OMIM:301074, 3/3)
- TICAM1 (TIR domain containing adaptor molecule 1): Herpes simplex virus encephalitis (ORPHA:1930, occasional)
- SLC22A4 (solute carrier family 22 member 4): rheumatoid arthritis (OMIM:180300)
- MEFV (MEFV innate immunity regulator, pyrin): autosomal recessive familial Mediterranean fever (OMIM:249100); Sweet syndrome (ORPHA:3243, frequent); Sweet syndrome (OMIM:608068, 11/13); 1 more
- ZNFX1 (zinc finger NFX1-type containing 1): immunodeficiency 91 and hyperinflammation (OMIM:619644, 1/4)
- IL1RN (interleukin 1 receptor antagonist): sterile multifocal osteomyelitis with periostitis and pustulosis (OMIM:612852, 4/4)
- ITK (IL2 inducible T cell kinase): lymphoproliferative syndrome 1 (OMIM:613011, 2/2)
- IL12A-AS1 (IL12A antisense RNA 1): Behçet disease (ORPHA:117, frequent)
- IL23R (interleukin 23 receptor): Behçet disease (ORPHA:117, frequent)
- SH2D1A (SH2 domain containing 1A): X-linked lymphoproliferative disease due to SH2D1A deficiency (OMIM:308240, 1/1)
- IL37 (interleukin 37): inflammatory bowel disease (infantile ulcerative colitis) 31, autosomal recessive (OMIM:619398, 1/1)
- UNC93B1 (unc-93B1 regulator of TLR signaling): Herpes simplex virus encephalitis (ORPHA:1930, occasional)
- FAS (Fas cell surface death receptor): Behçet disease (ORPHA:117, frequent)
- CTLA4 (cytotoxic T-lymphocyte associated protein 4): Granulomatosis with polyangiitis (ORPHA:900, frequent)
- MVK (mevalonate kinase): mevalonic aciduria (OMIM:610377, 2/3)
- LACC1 (laccase domain multifunctional purine nucleosidase 1): Systemic-onset juvenile idiopathic arthritis (ORPHA:85414, very frequent)
- MIF (macrophage migration inhibitory factor): Systemic-onset juvenile idiopathic arthritis (ORPHA:85414, very frequent)
- KLRC4 (killer cell lectin like receptor C4): Behçet disease (ORPHA:117, frequent)
- MAN2B2 (mannosidase alpha class 2B member 2): Congenital disorder of glycosylation, type 1EE (OMIM:621140, 2/2)
- RNF31 (ring finger protein 31): immunodeficiency 115 with autoinflammation (OMIM:620632, 1/1)
- PLD4 (phospholipase D family member 4): Systemic Lupus Erythematosus 18 (OMIM:621369, 1/1)
- NCF4 (neutrophil cytosolic factor 4): granulomatous disease, chronic, autosomal recessive, cytochrome b-positive, type 3 (OMIM:613960, 1/1)
- TLR4 (toll like receptor 4): Behçet disease (ORPHA:117, frequent)
- IL12B (interleukin 12B): Takayasu arteritis (ORPHA:3287, occasional)
- DEF6 (DEF6 guanine nucleotide exchange factor): immunodeficiency 87 and autoimmunity (OMIM:619573, 1/3)

Phenotype: Elevated circulating C-reactive protein concentration
The concentration of C-reactive protein in the blood circulation is above the upper limit of normal.
Identifier: HP:0011227
Synonyms: Elevated C-reactive protein concentration; Elevated C-reactive protein level; Elevated C-reactive protein level in blood; Increased C-reactive protein concentration; Increased C-reactive protein level; Increased C-reactive protein level in blood
Parent terms: is a Abnormal circulating C-reactive protein concentration; is a Acute phase response
